# Dyskeratosis congenita

Organism: Homo sapiens
Source: Human Protein Atlas

Genes (13):
PARN, NHP2, WRAP53, TINF2, TYMS, NOP10, TERT, DCLRE1B, RTEL1, ACD, ENOSF1, DKC1, ABCB6
